Organism: Homo sapiens
Source: Enrichr library BioPlex 2017
Set type: proteins that physically interact with the named protein or belong to its complex
Resource: http://bioplex.hms.harvard.edu/

Genes (22):
ACSM5 ASB8 ASPM BBS1 CELF5 DDX11 DHX40 EPHA4 EPHA7 ESPL1 FANCA GAK IFT122 MBNL1 MRPL21 MTO1 NDUFS7 SMG8 STAT2 TMEM25 TMEM70 YBEY

Gene set: IARS2
